Organism: Homo sapiens
Source: Enrichr library PFOCR Pathways 2023
Set type: genes read from a pathway figure of a published paper
Resource: https://pfocr.wikipathways.org/

Genes (12):
- ABCB1 (ATP binding cassette subfamily B member 1)
- ABCB1A
- ATG7 (autophagy related 7)
- CCR2 (C-C motif chemokine receptor 2)
- CDH1 (cadherin 1)
- CDH2 (cadherin 2)
- EZH2 (enhancer of zeste 2 polycomb repressive complex 2 subunit)
- MMP2 (matrix metallopeptidase 2)
- MMP9 (matrix metallopeptidase 9)
- STAT3 (signal transducer and activator of transcription 3)
- SUZ12 (SUZ12 polycomb repressive complex 2 subunit)
- VASP (vasodilator stimulated phosphoprotein)

Gene list: PMC7445530 F1
Study: PMC7445530
